Organism: Mus musculus
Source: miEAA, miRPathDB GO Biological process mature

microRNAs (6):
mmu-miR-125b-2-3p mmu-miR-148a-3p mmu-miR-148b-3p mmu-miR-152-3p mmu-miR-1960 mmu-miR-201-5p

microRNA set: apoptotic process involved in morphogenesis
